regulation of translational initiation in response to stress
Mus musculus, miEAA, miRPathDB GO Biological process mature

microRNAs (3):
- mmu-miR-1a-3p
- mmu-miR-206-3p
- mmu-miR-222-3p
